Gene list: Eosinophil count procedure
Species: Homo sapiens
Database: Enrichr library DisGeNET
Set type: genes associated with a disease
Resource: https://www.disgenet.org

Genes (200):
BCL2L11, CA11, KIF9-AS1, ANKRD33B, NCF4-AS1, JAML, PAK2, BPTF, SP140, RAD50, IKZF3, ATM, RASA2, ARHGAP45, CHSY1, TRERF1, NDFIP1, PTPRC, TNFRSF10C, E2F2, PTEN, SHARPIN, IL21-AS1, LINC00299, EXOC2,
MYO1G, CEBPE, GC, ZBTB16, KLF3, ATXN1, COG6, EHD4, LINC01619, ABCA7, LEPR, MCL1, RCBTB1, NOSTRIN, SYMPK, PIK3R3, TNFRSF11B, ZNF398, D2HGDH, DOCK3, GFI1B, UNK, SLC12A7, PNKD, S1PR4,
CHD7, HNF4A, BCL2L13, GLCCI1, MIR3936HG, IFITM2, APBB1IP, USP50, CLEC16A, HHEX, BRD3, PIGL, RIN3, JAK2, ZNF785, CCL24, FLT3, P4HA2, TNXB, EMSY, CCDC26, TNS3, ST20, RAB37, JAK1,
ALOX15, C11orf21, LIMK2, LINC01221, THADA, IL18RAP, STXBP6, CLC, TERT, NFKB1, BACH2, COQ8A, AZIN1, EML6, ACVR1B, FOXO1, BUD13, FUT2BP, IKZF2, SLC22A4, LIPA, FBXO46, WNK1, SMAD3, IL4R,
PPARG, CDK6, LPAR1, KLF3-AS1, MAPK4, CXCL6, SIK3, PLAUR, FNIP1, CXCR2, IL33R, BAX, NCF4, NAA38, BCL2, AUH, INPP5D, PLCL2, GGT5, ARHGAP23, ACKR2, MEIOSIN, SEC16A, MAML1, LARP4B,
IKZF1, ZC3H7B, SUFU, FOXA3, GLB1, TBC1D8, GATA3, JAZF1-AS1, FADS1, TBX6, VMP1, GCKR, CD300LF, ATXN2, MPO, RCL1, ZNF365, SPSB1, CCDC125, DOCK8, ST20-MTHFS, CCDC18, C11orf65, CD200, CREB5,
ASB2, RAB5B, RBPMS, IRAK2, TNIP1, ENSA, LINC00945, ZNF652, ACKR1, HABP2, TRAP1, CHD1, IRF8, PSMD3, ZFPM1, HLX-AS1, PTPN22, GPX4, ISM2, ARIH2, RUNX1, RERE, NPC1, BCL2A1, LPP,
NLRP3, JMJD1C, ELMO1, PVT1, NFATC2, ERG, PRSS33, GRB10, PRTFDC1, CRTC3-AS1, CD200R1, HECTD4, DAP, FOSL1, SH2B3, UBAC2, MAP3K11, HIVEP3, MARCHF7, ARK2N, SPRED2, TADA2B, PCGF3, CARINH, CSF3R
